Organism: Mus musculus
Source: Enrichr library MGI Mammalian Phenotype Level 4 2024
Set type: genes associated with a phenotype
Resource: http://www.informatics.jax.org/

Genes (24):
- Aspa (aspartoacylase)
- Erbb2 (erb-b2 receptor tyrosine kinase 2)
- Galc (galactosylceramidase)
- Gfap (glial fibrillary acidic protein)
- Gpr17 (G protein-coupled receptor 17)
- Il1b (interleukin 1 beta)
- Ireb2 (iron responsive element binding protein 2)
- Kcnj10 (potassium inwardly-rectifying channel, subfamily J, member 10)
- L2hgdh (L-2-hydroxyglutarate dehydrogenase)
- Mag (myelin-associated glycoprotein)
- Nkx2-2 (NK2 homeobox 2)
- Nr1h2 (nuclear receptor subfamily 1, group H, member 2)
- Olig1 (oligodendrocyte transcription factor 1)
- Pdgfra (platelet derived growth factor receptor, alpha polypeptide)
- Plp1 (proteolipid protein (myelin) 1)
- Plxna1 (plexin A1)
- Mbp (myelin basic protein)
- Ptprc (protein tyrosine phosphatase receptor type C)
- Ptprz1 (protein tyrosine phosphatase receptor type Z, polypeptide 1)
- Pycr2 (pyrroline-5-carboxylate reductase family, member 2)
- Qki (quaking, KH domain containing RNA binding)
- Tenm4 (teneurin transmembrane protein 4)
- Tyrobp (TYRO protein tyrosine kinase binding protein)
- ZNF597

Gene list: Abnormal Oligodendrocyte Morphology MP:0000953
